NR2C2 K562 hg19
Homo sapiens, Enrichr library ENCODE TF ChIP-seq 2015

Set type: target genes near binding peaks of a transcription factor in ChIP experiments
Resource: http://genome.ucsc.edu/ENCODE/downloads.html

Genes (381):
MORC2, DPCD, TOMM70, CLNS1A, SNX29, RPS21, NAA50, ATP5ME, KNOP1, NUP107, PALB2, MRPL43, EIF3M, FBXL19, TSLIG2, KRIT1, TMEM25, MRPL4, EXOC2, PMPCB, DPH1, RPS5, MFAP3, PSMB7, IMPACT,
ARL6IP6, RNF121, NCDN, DNAJC11, ANKRD30BL, TPK1, FTSJ3, EIF1AD, HFM1, SLC25A6, SEPTIN1, LRIF1, MLST8, TSR2, RPS14, SELENOI, ADAT3, DCLRE1B, FBXO30, IFT20, CENATAC, DUS3L, CHMP4B, NUDT6, TYW5,
ZFP91, GLRX3, TRMT1, POC1B-GALNT4, SART1, TBC1D22A, AP4B1, RALA, PNPLA4, SMARCD2, BRD3OS, PTAR1, MCRS1, TMCO1, NDUFA5, POLL, MRPL53, SMYD5, FKBPL, TBXAS1, RSRC1, PUS10, UBL5, RPL27, NEDD8,
ABCB10, PAK4, KLHDC10, TWNK, CCT8, PLA2G15, ACO2, ZNHIT3, TRIP13, HMGXB4, YME1L1, TMEM167B, SF3B4, IQCK, MSANTD4, PARL, LOC100128338, TMEM134, LARP4, AGPS, PIKFYVE, URB2, TENT2, KIAA0825, KIAA0319L,
VPS13D, SAMD10, C2CD5, CDKL3, TMED10, MIR663A, RANBP9, VAMP4, DHX8, USP38, ARSK, RWDD1, LNP1, EBAG9, MRPL33, C16orf86, LOC100302401, CCDC146, DHX35, FBXL19-AS1, HNRNPUL2-BSCL2, SNRPB2, RASAL2, RPS15A, ZMIZ2,
NEK2, GPHN, PDCD5, TRAPPC4, SLF1, BANF1, DNAJC14, RPL37, HIPK1, EIF2B3, PEX1, ZNF513, HDGF, NUP37, GOLGB1, LOC284801, ANKS3, FRS2, PSMD9, RBM48, SCAMP4, PSMA6, PLEKHJ1, NEK9, LOC100507250,
WDR7, ZGPAT, LRRFIP2, KCTD16, CCDC59, MRPS10, PCBP2, SNRNP200, VPS72, TMBIM4, SCNM1, SNRPA1, AURKA, PHF5A, USP37, MRPS23, FBXL15, CCDC142, GINS3, TRMT2A, PTCD1, NDUFB7, TNFAIP1, ZFR, PCBP1,
SCAP, NACC1, NACA, DNAJA2, ROMO1, NFS1, GABPA, CCDC47, AFG2A, SLIRP, DHX57, GPR107, PRDM4, DIS3L2, LRP12, OGFOD3, KDM8, CPPED1, SRP72, INO80B, DPP9, RANBP1, UTP23, RPS3A, TTC9C,
COX17, INO80, LOC100133315, RPS26, LOC100130691, ALKBH1, FAM114A2, PRPF6, RPL22, SDHD, PSMG4, METTL25, RBSN, KRAS, PHF12, DYNC2I1, IKZF2, NFXL1, PARPBP, WTAP, MRPS28, FAN1, EYA3, SACK1H, PCBP1-AS1,
HNRNPUL2, RAF1, RAD54L, RPS20, VPS28, MIR3656, WDR12, CPSF4, RIF1, GMPR2, HPD, TTLL1, SIGLEC8, MTRF1, GALNT4, TIMM8B, ECSIT, YIPF5, RPF1, CSTF3, SNRPF, HUS1, ZFP91-CNTF, MRPS15, WDR13,
CSNK1G1, YARS1, CCDC51, DCP1B, DNAAF8, TBC1D14, ATP6V1A, TMEM101, CNOT9, LSM7, ZBTB6, PSD, ERI3, MAP3K11, CNOT2, LOC143666, SF3A2, RPL35, WDR45B, TMA7, DCTN6, LYSMD1, COG3, SDR39U1, U2SURP,
LAS1L, MIR663B, KDM4D, SURF6, MASTL, TMEM198B, PSMC5, CSTF1, LOC100289361, TCEA1, LOC338739, BSDC1, TAF2, TUG1, NAA20, SRSF6, GPS2, BROX, SKIC3, POC1B, ASB8, NEDD8-MDP1, GTF2F1, MANBAL, ANKIB1,
GFM1, AIDA, LPXN, RPS6KC1, HEATR5A, ARRDC1-AS1, ATP11A, RPRD1B, ZNHIT2, PHRF1, COX19, MORN2, GCC2, THAP1, ATP5PF, PGD, INO80B-WBP1, COPS4, SPPL2B, CARF, LACTB, MIR4664, UBE2G2, PEX16, GORASP1,
CWC15, PET117, FBXW5, ADGRF3, CYP20A1, DDX42, PCNX3, GCN1, TTC21A, TTC31, DCTN5, MIR4754, TAF3, RPS25, EHMT1, TMEM248, CCDC12, HIPK2, ANXA11, DPH7, ACBD3, PSMD3, BAZ1B, ZNF3, MALSU1,
PPIH, ENKD1, PRPF40A, MAIP1, DUS1L, PEX13, SNX18, TBCD, TIMMDC1, SNORD54, PRRT3, ARFRP1, FAM193B, TTI1, PSMD14, CTR9, HEXD, C8G, S100PBP, NOL7, BRD9, SPATA2, TAF5L, PEX14, HIKESHI,
BATF2, SHPRH, TAOK3, POMT1, ERCC4, ANAPC15
